SIN3A (SIN3 transcription regulator family member A) (part 4 of 8)
Homo sapiens, GTRD 20.06

Method: at least one ChIP-seq meta-cluster of the factor in the promoter, -1000 to +100 bp from the transcription start site

Bound genes, continued:
TM9SF4, NAGLU, CHDH, RNA5SP287, PIGO, GYPC, ALK, LOC107985876, LIG4, ENSG00000278621, BX323046.1, CUL5, CCT5, PCDHAC2, ENSG00000177822, RPL7P24, TRIR, FRMD8, PEAR1, MINDY2, NUDT16-DT, AC007228.1, SNX2P1, TRIM41, ENSG00000266824,
RGN, AC010320.1, SH3BGRL3, OAS3, TNFRSF14, RNU1-93P, TUBA8, EXT1, CEP83-DT, CD81, MYL5, ENSG00000256164, ZNF423, AC019254.1, IRF9, ZC3H7B, ASCL5, ENSG00000239253, ZNF12, AC090559.2, AL355472.2, AC096920.1, GTF2IP12, SLC2A11, ENSG00000252690,
ENSG00000230112, CIBAR1-DT, CD164, MTHFD2, UBE2G2, AC009812.1, ENSG00000213856, CFAP276, ENSG00000223804, CMBL, RPL3P7, LRRC47, CITED2, ENSG00000235051, ENSG00000237854, TMEM143, ATP5MC3, SDF2L1, ENSG00000229766, CCNB3, REXO2, ZNF599, PMPCB, TSPAN9, ENSG00000280968,
DIPK2B, AC074194.1, CD46P1, SCG3, AQP5-AS1, MDGA1, ALDH9A1, EPCAM, AL645941.3, PSMC3, FMN1, ATP8B2, CSGALNACT2, ENSG00000243832, FANK1, AC020934.2, VPS13C, AP001372.1, AC112907.1, TMEM164, NME1-NME2, FERMT1, SCO1, SMPD4, GOLGA8A,
PACS2, TTC9-DT, METTL15, CRTC3-AS1, STXBP6, STAM-DT, NPR3, ASIP, ENSG00000257818, ENSG00000159712, LINC01011, AC079834.2, C14orf119, RPP14, AC104521.1, HLA-DPB1, SLC22A31, MXD3, FBXO4, TMEM108, ZFHX3, GLRX, TANGO2, CENPS-CORT, CERCAM,
ENSG00000250629, ZSCAN5A-AS1, WDR81, WASF1, BTG1, NCAPD2, ENSG00000272677, ENSG00000227486, NUP35, SNORA64, KLF6, AP005482.2, BEAN1, TBC1D32, GTPBP6, HLA-DRB6, ADGRB3, ENSG00000226553, FRMD5, PMEPA1, CFDP1, LINC01410, PIM1, ENSG00000234636, ZNF654,
POLR2J, ENSG00000232873, STX6, AL591845.1, LZTS3, ANXA11, ENSG00000249947, ENSG00000238290, TDRD3, ZSWIM1, SAAL1, GALNTL6, ZYX, MED30, ZBTB12, TRPV2, TAF1B, ZNF142, ATG14, SNX21, SLC44A4, AC145207.7, CCDC136, TMEM218, AC006449.6,
LRRC8A, NMNAT3, AC090617.1, POT1, MAB21L2, ENSG00000257169, HIKESHI, RAD51AP1, KMT2A, RAB4A-AS1, PTPN12, ENSG00000264070, ENSG00000280778, AL356488.2, RCE1, CORO7, NUDT14, ENSG00000260887, DDIT4-AS1, AC092168.1, AC010463.2, LAS1L, ZWINT, PDP1, F3,
GJA1, MAP3K4, COPB2, IFITM1, ARSD, RIN1, SLC34A2, ACOXL, LIPC-AS1, TSSC2, REN, MYO1E, ZNF892, CDCA4, CASP8, ENSG00000261832, AL358473.1, AC064836.2, FXYD2, SMCR8, AC120042.1, SRSF6, AC006064.1, ENSG00000224523, SNX4,
IQANK1, ENSG00000213122, MAP3K1, MIR6775, SFMBT2, ENSG00000238166, TMEM233, IL1RAPL1, HIF3A, LINC01495, AC067930.3, CCDC148, ZNF534, NCF4, CNOT6, MAK, WNK1, YTHDF2, TMCO4, ZNF343, CDH22, DNAJC1, ACTR3, TMEM250, PFKM,
ZSCAN12, NQO2, CNBP, PMF1, DUSP5, LINC01807, ABHD17C, RNU11, TSLIG3C, MAGED2, FTSJ3, CDKN2D, RANBP3-DT, HOXA2, CLCNKA, C1RL, ENSG00000227073, ENSG00000231566, TMEM132A, LAMTOR3, ZNF70, CCDC112, AC137590.2, ASCC2, ENSG00000234680,
TSTD2, ENSG00000283430, PLXNA3, PLEKHB1, ENSG00000250350, ZNF660, AL157400.3, DDX18, NIPAL2, FBLL1, PIDD1, DAGLA, AC128709.1, PARP11, ENSG00000235804, ENSG00000280755, ENSG00000228242, RAB24, ENSG00000235021, LINC03065, TANC1, MYO1C, LOC100422399, TMEM229B, MEAF6,
ZFAND2A, RNU6-57P, RPL39L, PRXL2B, COLGALT2, GPR153, SRA1, TXNDC8, UBE2A, PLPP4, ENSG00000242759, MUC19, KIAA0513, GLOD5, ENSG00000225407, KCTD10, POU6F2, COQ9, AL157904.1, PDLIM7, BLVRBP1, LBX2-AS1, ARL2, RPS2, ENSG00000268991,
PPP1R9B, RIMKLA, TSNAX, ENSG00000234695, ENSG00000158169, RN7SL473P, FASTK, HECTD2, CSNK1E, LOC124902076, C8orf88, IBA57-DT, ZNF573, SLAIN2, MRPL41, RIMS3, TTC33, BTF3, ARX, TET2, GFER, PARP9, HARBI1, C20orf96, PGM2L1,
MPPED2, TACSTD2, UBR4, MRPL55, CLN8-AS1, ZFP36L1, LBR, SLC1A7, ZNF501, RAB21, P2RX7, PAIP2, ODC1, ZNF627, AGAP2, RASSF3-AS1, RETSAT, ENSG00000234688, RNU6-262P, CPNE6, LPCAT2, TOMM22, ADGRE5, HIKESHIP2, ENSG00000233806,
AL445248.1, SNAP25-AS1, TIAM1-AS1, ENSG00000255236, FRG1JP, ZNF638, C8orf82, GDF11, NAT16, TMEM170A, LINC02388, CFAP57, VAMP5, ENSG00000279040, RNMT, LOC124904137, ENSG00000257503, AKT2, ENSG00000273345, RGP1, STK4-DT, ENSG00000279696, WDR77, NXPH1, ABHD16A,
TTBK2, NMT2, GID4, WWOX, TEX14, ENSG00000263013, AC007663.4, SNORA21B, ENSG00000228976, FHIT, TFCP2L1, PLD6, SLC25A16, SNORD45A, BUD13, FRG1, PELI2, GTF3C4, PPFIBP2, LINC02432, FOXN2, ZSCAN16, PDRG1, ENSG00000226801, UNC80,
FAM187A, AC068675.1, NOP2, CAV2-DT, AC090630.1, ENSG00000239995, AC026688.2, RCN2, LOC105371508, HACL2, ZNF213, SZRD1, MTCYBP27, AC023043.4, S100A8, TTPAL, ENSG00000267269, LINC01584, NAE1, C8orf48, STAG1, LINC02848, AL359232.1, RASL10B, GPR68,
TIMM17A, ENSG00000251452, EDRF1-DT, UGT2B7, ENSG00000251572, AC078778.1, ENSG00000151067, ENSG00000231561, METTL26, NDUFS2, TRIM38, RPL21, RNU2-15P, CDC20-DT, SPACA9, LINC03016, AC245052.1, AC091212.1, RASAL2, PGP, DYNC1LI2-DT, RNU6-263P, SPMIP2, RNU1-88P, ENSG00000226973,
PCBP2P3, TXNRD1, LETR1, ENSG00000260404, TOM1, AC005759.1, UNC45A, FOXJ1, SGK1, AL353708.1, NSMCE1, CCDC13, ARPP21, ENSG00000258016, ENSG00000256073, ATXN2-AS, COPS8-DT, RPL7P38, DCAF12, PI4K2B, AFAP1L2, LOC124902723, IKZF4, PSKH1, COSMOC,
ENSG00000280607, MLPH, ENSG00000163602, ATP5PB, B3GALT4, LAMA5-AS1, MFSD12, RRP1, EIF2A, UBAP2L, PBX1, ENSG00000272933, EPB41, ADAM22, CAP1, ARPC2, CYTOR, AC133552.5, PPM1J, ZNF552, MIR3143, PPTC7, FOSB, PDE7A, AL034548.1,
ESRRA, TMED7-TICAM2, AP2A1, IFT22, RN7SKP29, FGFBP1, LOC100421141, RPL21P129, ENSG00000259984, ATG9B, AL592430.2, LOC107984643, CFAP44, PVR, PKD2L2, ZFP3, SOX13, WDR18, PHF5A, ADSS1, LHPP, LBH, USO1, ENSG00000279584, ENSG00000225806,
INTU, ANAPC2, AREL1, TAT-AS1, SLC10A1, SMC5, ENSG00000233797, GSTCD, ZNF789, RNU6ATAC11P, MIR369, RPL11, RTRAF, LONRF1, PRR14L, RNPC3, AC079866.2, ZNF594, FAM241A, MMP15, POTEF, ENSG00000196096, TRPC3, RPS9, AC074011.1,
POU3F1, HELLS, LOC730098, TTC12-DT, BOD1, ASB9, TOLLIP-DT, SLC30A9, AC233702.9, PUF60, SPAG1, DNAI2, ENSG00000232480, SNORD57, NOVA1-DT, DYM, MYH9-DT, MYOM1, ENSG00000271064, DDX27, CLVS2, ARL1, NHP2, IER5L, FCN2,
RPL30, ENSG00000236153, L2HGDH, ATP5ME, C11orf87, PIGH, MIR3912, ENSG00000279757, ICMT, LOC101927896, ENSG00000279374, ENSG00000224157, LINC00114, ZNF600, FTSJ1, ITGA9-AS1, ENSG00000264538, INTS5, ENSG00000150526, ENSG00000281620, UNC5D, RPL12P24, AC009133.4, SULT1C4, CENPL,
ENSG00000272195, RNU7-1, CDK5RAP3, KIF27, TFPI2, FAM89B, ERMAP, VIM-AS1, SLMAP, HTRA1, PPL, GFRA4, AZI2, AL022067.1, ENSG00000239602, FIS1, GUSB, PPIL6, SGSM2, ENSG00000262587, ENSG00000231150, MAPKAPK3, CEP85L, ZNF254, KMT2B,
DHX40, PLPP7, AC016396.1, GSAP, ZNF30, LOC105372988, AQP3, NME2, ENSG00000260234, ABHD3, KIAA0586, ZNF445, CFAP20DC, TSPAN12, LINC00691, TMEM220, MGAT4A, ENSG00000273612, CASP8AP2, GAREM2, ADAM9, ATF5, AC093639.1, PCDH7, NEUROD4,
ENSG00000278200, ZNF630, HBS1L, ASCC3, ACSF3, SNRNP27, ABRAXAS2, CSNK1G2, ENSG00000216624, TEX9, IGSF10, RNU4-30P, YEATS2, ENSG00000232098, ENSG00000252200, RAP1GDS1, POGLUT1, CYP39A1, MAP3K2, AC003043.1, CYP3A54P, PPP4R3B-DT, snoZ196, ENSG00000273677, DDAH1,
HNRNPA3P11, RF02164, WDFY2, RNU6-571P, BTG2, TRPT1, DNAJC9-AS1, NCOA4, ARPC1A, PNRC1, FBLN2, HNRNPH3, BIK, TCTA, GXYLT1, NANOS3, MLST8, PDAP1, LINC02195, ENSG00000247324, KLHL27, FKBP3, LRRC32, UBL4A, ENSG00000228512,
RNU6-969P, ITGA2-AS1, C6orf58, REEP6, DESI1, ZSWIM9, RAB3D, ENSG00000221891, ZNF462, SLC26A11, RN7SKP12, CARD8-AS1, HOMEZ, CSPG5, XTBD1, AL449423.1, PELI3, NR2F2, PRKCD, SRSF5, PRKCH-AS2, OPRM1, TIMM10B, TCIM, FMNL1-AS1,
MERTK, SCN4B, CYP27A1, SLC35F5, ENSG00000274884, ENSG00000277718, AC073957.1, GPN3, ZFC3H1, ABTB3, AC074050.2, VRK2, MX2, ALG9, PPP1R1B, HIGD2A, RIPOR1, RPS15P2, PMS2CL, LINC02015, CRACR2A, ENSG00000182257, CERS6, ENSG00000279446, FOSL2,
PSMA1, METTL2B, UBE2R2-AS1, ENSG00000202360, NDUFB3, CTB-30L5.1, HPGD, SLC4A10, ABCA4, PKN2, LOC101927259, CNKSR3, LOC124904631, MIR4304, RNASET2, ENSG00000259130, ENSG00000272921, NIBAN2, PPIA, ENSG00000256591, BMS1P4-AGAP5, ENSG00000232046, FSIP1, ENSG00000264860, HOOK3,
KDM4D, ENSG00000273047, ZNF551, KCNJ6, ST3GAL3, ARHGAP19, TEAD3, YAF2, CCDC34, AL160408.2, COPE, PSMG1, STAB1, LOC124900205, PITX1, TRIM26, AC009163.4, C1orf56, ATF1, ENSG00000230124, FBXO21, NPM1, ENSG00000227907, EEF1E1, GSTM3,
ASAP2, JPH1, CEP44, RN7SKP17, ENSG00000237786, MTNAP1P1, TUBB, SRSF11, INTS3, IARS2, YWHAZ, FKBP10, MAPK7, AL691432.2, HIP1R, NKTR, ADAMTS17, SMCO3, FAM3C, SYS1, ENSG00000273129, RCL1, USP38-DT, AC010729.2, DHODH,
CXCL2, MUC5B, RNU6-947P, PRKAB1, COMMD3, BSG, SLC30A6-DT, RAB11A, SYTL5, ATXN7L3, ENSG00000255330, LTK, CSRNP3, POLR1E, RNU6-238P, UQCRQ, CASC2, TGFBR1, ENSG00000280233, ENSG00000224032, CFAP126, TNFRSF10B, ENTPD1, ENSG00000269181, LRMDA,
ENSG00000260608, PIGP, BSND, SHMT2, MPDZ, PAX5, TMT1B, AC139530.1, AC103876.1, CXCL1, TASOR2, AL354919.1, ENSG00000248668, SEPTIN9, CYB5D1, AOPEP, ENSG00000229015, GALNS, SOCS3-DT, HADHA, ATP2B2, LGALS3, LINC00460, SBF2-AS1, ARHGEF39,
ENSG00000257921, NAA30, KIFC2, CCZ1P1, NRROS, SCLT1, SNRPG, CAMK4, RN7SL693P, HAUS5-DT, RAMAC, LINC01391, LOC102723566, ROBO3, AL357314.1, ENSG00000246263, RNU6ATAC32P, RNF20, TAGAP, TMEM63A, TECR, GOPC, ENSG00000251550, KIAA1671-AS1, ROCK1,
GPBP1, SLC52A2, ENSG00000260157, RNF31, RPL21P29, CHPF, MIR342, SNAI3, CPLX3, AC105219.2, SLC25A26, PTDSS2, POM121C, SEPTIN7P11, SP4, SRRD, AC087289.5, SNX10-AS1, LDOC1, TYW1B, WWC2, ACAN, NUP107, AL161729.1, ENSG00000260031,
CAV1, SMARCC1, AL122125.1, MRPS11, MFSD6, MAN1C1, PLEKHB2, PRCP, LHX8, GLI2, RNPEP, UBE2I-AS1, CTIF, RSBN1, GRSF1, SH3BP2, ATP6V1G2-DDX39B, TNNI1, AL731577.2, LRRFIP2, ENSG00000267905, COX7C, JOSD2, RPS12, ADRA2B,
QPCT, USP42, ENSG00000144785, BRIP1, CACNG7, MIR3154, SRBD1, ADCK5, GPR146, CDIPTOSP, NKAIN2, RPL35P5, CNOT6L, TTC9B, FUT8, LINC02324, KCTD7, ENSG00000280717, ZNF92, ENSG00000243352, AC005746.2, CMC2, APOL1, LINC01128, SDCBP2-AS1,
HARS1, GNG5, ZNF576, FBXO6, GNRH2, MIR4324, SLC43A2, AC009093.2, ENSG00000261303, ENSG00000280303, ENSG00000260018, LRRIQ3, AC003991.1, HCG27, HAR1B, ZNF548, LPAR2, GIN1, CD99P1, PI16, CSDE1, NDUFB6, TDRD9, NDUFAB1, CRYZL2P-SEC16B,
PCCB, COPS8, FLJ12825, C17orf78, WBP2, RPL34-DT, ZNF25, FOXL1, GON7, ENSG00000251131, ENSG00000230155, VPS26C, MIR6891, AC012368.1, FBXO34, ENSG00000280351, RPS6KB2, CDCA7P2, TMEM266, AL592146.1, AGK-DT, AC027307.3, NPPC, ORMDL1, FAM114A1,
IRX1, UBQLN2, PYGO2, ENSG00000255966, XYLB, MAT2A, STAT4, ENSG00000270435, ENSG00000268173, MBD6, TRDD3, AP1M1, PATJ, PHC1, C1orf174, CABYR, TF, BUD31, AC023983.2, ENSG00000258677, USHBP1, IPO9, OSBPL1A, CEP76, PLPBP,
GLRX5, FKBP7, KATNB1, C5orf15, CCDC142, LRFN4, POLE2, CCL15, H3C4, RNU6-1145P, SSH1, UBE2Q1, GBP5, H1-2, ACO1, RPL35A, ANKIB1, SLC8A3, GLTPD2, AMMECR1L, LINC01504, GLO1, NEURL3, RRAD, MYCBP2,
TTLL5, ENSG00000226412, ZC3H12C, GRAMD1A, CCDC92, AL662797.1, TMEM37, SDHAF3, EPHA5-AS1, PORCN, AL355994.3, ERAL1, AC135895.1, QSOX1, AC102945.1, RNVU1-14, FRMD6, NMBR, ENSG00000272438, GATA2, MED28, POPDC1, FBXO11, MARF1, ENSG00000249996,
ATPSCKMT, ENSG00000242444, NUF2, APPBP2, CCDC39-AS1, LNC-LBCS, QSOX2, TSPYL5, PDLIM1, IFNGR2, STPG2, KIAA0232, GNAI3, KLHDC9, ENSG00000226355, HDHD5, HRCT1, RNF213-AS1, G3BP1, ENSG00000257477, ENSG00000176700, PPIL3, CIDECP1, ENSG00000249020, ENSG00000233871,
MPP3, ENOPH1, ENSG00000227014, TUBGCP5, AC009806.1, GCLC, TREX2, RWDD2B, AC009133.2, CCHCR1, LURAP1L, SEMA6D, ZFP37, SNX1, LOC100422453, ENSG00000224579, TBK1, KCNIP1, LRP1-AS, REX1BD, TSPAN11, INTS9, ANKRD31, ESPL1, MPV17,
POMT2, SAP25, MIR4525, TM7SF2, IGF2BP3, RNU6-1051P, ZNF77, FKBP4, H4C8, FAM169A, FOLH1, ABHD17B, LOC124904154, MSANTD4, USP15, ENSG00000184220, RPP38-DT, APLF, SMIM30, DNA2, CGGBP1, HSD17B7P2, CPLANE2, SPECC1L, AL359710.1,
AC016907.2, HIF1A-AS3, KRT16P4, SORT1, LOC100420186, PDHB, DNASE2, RPE65, WAPL, RNA5SP40, KBTBD11-OT1, ENSG00000283138, ENSG00000272259, EEF1A1, RN7SKP106, DIMT1, KDM8, PRPF39-DT, TAF12, BAIAP2, IGFBP3, YPEL5, ENSG00000240477, AC117386.1, FBXW7,
LNP1, SSTR2, ZBBX, WFDC3, ZGRF1, AC097478.2, AC005229.4, C2orf42, AL512274.1, FIP1L1, TMEM106B, ENSG00000283396, CELSR1, CLIP4, AIRN, GGTA1, ZNF687-AS1, LOC124903026, STUM, NEK8, LRRC49, DDX20, SLC6A2, PER1, MEGF9,
HSDL1, SAMD5, NRAV, FXYD6P3, RN7SL36P, POC5, EZR-AS1, CCDC24, MRPS31P5, TTC14, KCNK3, EXD2, ENSG00000233547, OPN3, ENSG00000250914, NABP2, MTHFSD, ZSWIM2, LTBP3, ENSG00000258636, DNAI4, ENSG00000279641, ENSG00000279227, RNA5SP212, ALDH3B1,
DRC5, PSMG4, ENSG00000253913, SNU13, AC006116.9, ZNF578, EPHB6, NDE1, ZFP3-DT, ESYT1, FNBP4, AC112236.2, NME7, AC126763.1, WNT4, ENSG00000249215, SPATA6L, FLJ38576, KRT18P42, AC084346.1, NPDC1, USP34-DT, AQP5, AC005899.8, TRAJ55,
PARP14, ENSG00000248235, NPY1R, CHRNB1, RAD23B, FLOT2, FAM21EP, ASTN2, MIMT1, MGAT2, RNF114, CDC6, PPP4R1, RFK, FIBP, SNORA48B, MLF1-DT, AC131254.2, IGFBP7-AS1, AC022201.2, MIR325HG, LINC03033, GTPBP8, MROH6, KIF6,
AP003354.1, HECW2-AS1, H4C3, AC027277.1, ZNF507, DEFB121, THPO, PPT2, SMAP1, HSF1, GPR17, SLC7A5P1, MTND4LP21, DOP1A, BKGD, PEX39, API5, MAD2L2, LINC03100, TTF1, LOC105371956, CDKN2AIP, ZNF528-AS1, SLC25A21-AS1, ENSG00000278180,
ENSG00000279373, MIR4453HG, LOC124901861, GNG10, VPS51, TIGD7, KSR1, AC105020.6, MAP4K3-DT, RNU6-1231P, ENSG00000261147, TMEM100, CALCOCO2, MDK, AL080317.1, ENSG00000236255, CYB5A, ENSG00000258633, SPART, TMEM54, LINC02476, HSPBP1, EFEMP2, NTAQ1, NUP98,
ZNF628, MAVS, TNPO2, MINCR, GORAB-AS1, ZNF56P, NDUFS6, HTRA2, FAM209B, KMT5A, SRSF2, PDK3, RNU1-38P, ENSG00000254692, ENSG00000273472, SMIM20, ENSG00000250339, DUSP1, ADPRS, C19orf38, ZCWPW1, ENSG00000235685, RPS7, SPARC, MYMK,
LOC100422263, RNA5SP42, ANXA9, SRSF3, FAM3D, SRARP, TSHZ2, TRMT13, ENSG00000236816, AC107375.1, AC126755.3, MINDY3, AGMAT, LOC105274304, TDRKH, ENSG00000282827, MTRES1, GPR148, TADA1, FLT1, MIP, AC087280.2, HBA1, AC027644.3, MRPL44,
PCAT7, UBASH3B, ENSG00000273167, TP53TG5, SMG1, RN7SL736P, ME2, TRIM27, ANKRD49, PAIP2B, IL6ST-DT, AC022509.4, ENSG00000224978, PIPOX, NR2C1, VPS4B, BMAL1, MRPL14, ZFP28-DT, TNXB, VAMP7, NCAPD3, MIR4638, BRD1, CCDC191,
MIR4486, LOC124902923, NMUR1, ZHX2, TCF19, AC025262.1, ENSG00000239985, EFCAB10, DNAJB4, BSX, TARS2, TTC23L, CCDC78, NR2F1-AS1, ZNF362, SIRT5, CFAP43, BCL2, BCL2L13, AC016746.1, SH2B1, ZNF717, OR2A14, ZNF826P, SNORD12B,
B3GAT3, MIR548H1, BICD1, ENSG00000255050, MIR302A, ARAP1, KCNJ15, AL359555.1, LHFPL5, ERC1, CCDC12, PTGES3, ABCF3, NDUFA11, HSPA4, CCDC61, AL354919.2, OGFOD2, ENSG00000258653, KCNG3, TECPR1, FGFBP3, AP001178.3, GPX4, EEF1AKMT1,
S100A2, PCDH12, CFAP144, MYH16, DUBR, AL162258.2, PLA2G5, RAD51D, SNAP91, ENSG00000257953, ACER2, AP003174.1, SNAP29, CENPO, FNIP1, ABCA11P, NLRX1, MIR30A, SH3BP4, CCDC25, HNF4A-AS1, KRT18P48, AL513314.1, PRR13, PGM3,
PRPF4, GTF2H3, TLDC2, MGAT5B, AC044784.1, EIF2B5, TMEM135, TSACC, AC008735.1, DKFZP434A062, SEMA6A-AS2, COX10-DT, COL6A3, RNU6-225P, MOCOS, FAM86EP, NR2F1, LINC01224, MICALL2, KIF2A, AC083900.1, DHRS12, UBE3C, SAMHD1, ENSG00000260081,
ZMAT4, ZSCAN22, CYP27B1, ENSG00000230710, SLTM, RPL13P5, AC012355.1, ZC3H7A, MYO18B, HPSE, LOC101927661, HPS4, AMBP, ENSG00000267778, ENSG00000279673, AC092119.3, SLC25A13, LINC01411, UROS, MTMR9LP, TTC9C, ENSG00000280028, ENSG00000278966, FIGNL2-DT, KIZ,
ENSG00000272081, ZNF319, LSP1, AC002480.4, ENSG00000228663, NOP58, SLC40A1, DDX19B, ZNF564, G6PC1, ABCA9, METTL25B, AL365205.4, CTNNBIP1, MED23, PDXP, EEF2KMT, RPN1, EIF4EBP1, AC022916.1, ZBTB20-AS4, RNU6-935P, TAF7, AC104667.1, TMEM68,
ENKD1, ENSG00000196605, ENSG00000231196, AL359317.1, FBXO44, TCF4-AS1, TRAM2-AS1, FAT1, LRPPRC, OBSCN-AS1, BRAP, ARHGEF33, DPY19L2P1, ATXN7L2, TWF2-DT, GPR4, MIR129-2, TOX-DT, CENPK, ENSG00000278876, STK38, ANKRD42, EIF1B, AL139383.1, RWDD2A,
PSMD10, DIO2, PCNX3, ENSG00000270443, CCDC90B, ENSG00000267582, PRR7, SLC16A5, ZNF475, CRX, NME5, RBM22, ENSG00000247699, STK24, AP000477.2, PLCH2, SPESP1, LOC124900414, ENSG00000214559, VTI1A, LRRC3-DT, HOXD1, AL161421.1, GAL3ST4, CUEDC2,
AP001442.1, KTN1, GLE1, PELO, CTDSP2, LINC00473, PLA2G15, TTC28, NKILA, ENSG00000259788, RGS7, EVI2A, TGM7, PRAM1, ENSG00000252473, TESC, PLBD2, FAM156A, ZNF510, AVPI1, SLC46A1, TIPE3, PSENEN, UBE2K, KYAT1,
RWDD4, CERKL, ENSG00000279450, CYP4F11, AL033543.1, SPPL2B, DYNLRB1, HAGLR, TMEM25, TSPOAP1, PAK2, STON1-GTF2A1L, SPIN1, ENSG00000272869, IRS1, RHBDL3, MIR5188, TARBP2, ZNF565, AC087477.4, RNF144A, ZNF23, PPM1E, ALG1L9P, GREB1L-DT,
TBC1D13, MTRFR, LINC02093, FSTL5, SAXO6, MIR3155A, ENSG00000227779, TTYH3, INPP4B, CDKL3, SLFNL1-AS1, RASSF1-AS1, SERHL, ADGRL2, ADRA1A, ABCA3, ENSG00000238094, SCAF8, CHST6, SLC12A1, TYRP1, ENSG00000276140, WSB2, NDRG4, ENSG00000226386,
NQO1-DT, CCPG1, TOR3A, TMEM200B, BLMH, FCHSD1, LINC02321, RAB39B, AKNA, ENSG00000158747, NOP16, CLEC17A, ENSG00000237701, DDX54, AL669970.2, HEY2, CDK13, ENSG00000258503, ENSG00000233723, RBM17, SKA2, SEC11C, ITGB3, KCNC4-DT, ENSG00000253320,
RNU6-948P, AC022146.2, NFU1, FXN, METTL5P1, ENSG00000264057, ENSG00000230201, AC124276.1, ZNF276, YAP1, GPR155, H2BC18, KLF5, LOC124900375, CEP43, AC018558.1, SHPRH, GNAO1, SURF2, SOX5, SKIDA1, ENSG00000273252, SLC35F1, ZNF738, ENSG00000219784,
ENSG00000258072, CCDC192, JDP2, CLCN7, CLDN20, SLITRK5, RHOB, THSD4, ZNF155, CAPN14, RNF214, ZNF767P, MARVELD3, ENSG00000268889, CASP2, NUFIP2, DBNDD1, RBBP7, DGKA, HDHD2, ENSG00000279097, PDZD8, EI24, PLLP, SLC35A2,
ISOC1, RNPC3-DT, MTLN, CRYL1, SLC3A2, TLL1, MRPL33, ENSG00000281311, VPS11, MIER1, CRYGEP, AL031663.3, ENSG00000236172, ENSG00000261427, TMEM177, ACVR2A, BCRP4, BAZ2A, ICA1, MBNL2, CLSPN, ENSG00000267321, LINC02166, EMCN, SLC9A6,
PPP1R2, NR2E1, ENSG00000232983, ENSG00000235587, SLC35E3, ERLIN2, CACNB3, CIRBP-AS1, SNX5, ENSG00000278217, ENSG00000229388, FAM168B, CTNND1, GRHL3, NNT, ENSG00000256632, TRBJ2-2P, ENSG00000276576, ENSG00000275875, DNAJB5-DT, POP4, SMC1B, TRIM17, PDCD11, PTPN2,
GPSM1, CKAP5, SCN8A, ZNF486, SHANK1, BAP1, DOT1L, SLC41A3, DDR1, SPAG17, CFLAR-AS1, AC010997.5, DENND3, RSPH9, ENSG00000251151, LMAN2L, OXSM, ZBTB7A, FAM167A, IMPDH2, ENSG00000251209, LGALS8, CHMP2B, GNGT2, LINC00958,
GRAMD2A, ANKS3, AP5S1, ENSG00000237004, PEF1, LOC124904048, RP2, ATP6V1A, ZNF417, BOLL, LINC00583, ASCL2, ENSG00000227634, CYB5R5, AL358115.1, SERINC3, MLKL, MPZL2, MTG1, EMC4, CCNL2, KIRREL3, RASL11A, MT1JP, ENSG00000234961,
RNU6-925P, CCNYL1, ORC5, DGUOK, ACTL6B, GAR1, BET1L, SNX16, TMC5, CYRIA, KLF9, LSS, DCLRE1A, XRRA1, ENSG00000233545, ZNF479, MIR3681HG, ENSA, WWTR1, CTSF, KCP, ENSG00000224001, SELENOM, TDRP, FRMD6-AS1,
ZNF181, CYP2S1, NUDT4, ZNF543, MED17, EFCAB5, PREX1, OCLN, PARP6, RNASEH1, RBBP9, RPL32P27, MAPK4, AC020917.3, ENSG00000279742, ASF1A, TRIOBP, RDH14, ENSG00000271991, ENSG00000280277, TMEM191A, CCDC43, MIR4767, USP53, VPS37C,
LOC124900193, ENSG00000235944, ENSG00000275069, ZBED11, PNO1, ENSG00000280893, ENSG00000273270, NCKIPSD, M6PR, AL691403.2, RPL23AP20, C19orf53, PANO1, JPT1, LINC00575, CD55, RNU6-624P, ENSG00000240992, TUBE1, SPTLC3, NCOR2, LOC100421330, UBE4B, LGR5, ENSG00000279908,
AC109992.2, TRIM7, RIPOR2, GADD45GIP1, GABBR2, GPR3, AL138694.1, RNU6-1315P, LOC102724178, U7, FUZ, XPOT, LOC100130801, WDR89, UACA, STN1, FCRL2, SALL1, BAALC, SH3GL3, MCTS2, DNTTIP2, STOML1, KHK, FARP2,
TAGLN3, ZNF747, LOC100130861, SMARCD3, LINC00706, IL15, ENSG00000280194, CDYL-AS1, HNRNPH1, ENSG00000236021, ENSG00000273784, NAB1, PLPPR1, ENSG00000251508, KRTAP3-1, AC005332.1, ENSG00000105793, ANKRD13A, ATP8B3, MTF1, FRAT2, PIH1D1, PARP12, HIRA, TMEM62,
CPLX1, ZNF182, PCDHGB7, DDHD1, AL391069.3, COG7, SHKBP1, DOCK10, ENSG00000186493, CREB3L4, GATAD2B, IFFO2, RRP15, NEPRO-AS1, NLRP12, RAB3A, CCDC152, RHBG, TMEM9, AC087289.4, DUSP8, ZBTB42, KRT18P57, SNRPF, SSX2IP,
TUBA4B, PSMC3IP, PGAP6, IDH1-AS1, SYTL4, COL8A2, PFDN5, LYZ, PLEKHM1P1, RPL18AP14, LINC02798, TFPT, ENSG00000259467, SEPTIN7P13, MISO1, EPOR, ANKRD13C, AC044849.1, TRNP1, COX18, ENSG00000267174, SELP, SLC51B, CENPT, LIN54,
ENSG00000213228, STXBP4, TP53BP1, TMEM237, PCM1, ENSG00000272853, KRT18P62, ZNF467, NHLRC2, AC092279.1, RXRB, EN1, LINC00624, UQCRC2, TERF2, ENSG00000253125, RIC8B, SNHG28, ENSG00000279035, SERTAD2, TMEM179, ENSG00000183432, AC005920.1, RPL27, ESM1,
FAM228B, USP44, BMS1P1, ENSG00000174840, GASK1B, RFT1, ENSG00000262879, ACP1, ENSG00000204399, ENSG00000214369, LOC124904769, C1orf21-DT, DSP-AS1, ENSG00000004866, RPP25, PSMB7, RPL31P24, KIF4A, ESCO1, AC012508.1, AL590787.1, AC090503.2, RMDN3, LAMP2, YPEL3,
HDAC11-AS1, SLC71A1, MIDN, RNA5SP478, OR10A5, UBE2Q2P1, HSP90AB1, RAB2B, RAB2A, ENSG00000257327, CIROZ, GGT7, USP46-DT, CWC25, ME1, Z92544.2, UQCRC1, TMEM231, RFX5-AS1, MGC16275, ADORA1, ITM2B, SNRPA1-DT, CROT, GPR61,
FBXL19, CYP2R1, TMEM30CP, DDX11, DNMT3A, ENSG00000278077, HYOU1-AS1, AC008494.3, AC009268.2, LRRC37A16P, ENSG00000259843, MIRLET7IHG, JTB, PROCA1, AL021878.2, GABRE, CFAP36, RUNDC1, H2AC20, TTC31, CCR2, FERMT2, MOB1B, ENSG00000267144, TMED4,
GALNT11, FAM89A, CUL7, ARL4D, ACTR6, ATP11C, GINM1, AL359878.1, MFGE8, AC104123.1, AC005280.1, ENSG00000229582, RECQL4, AC027682.6, ENSG00000176222, ZIM2-AS1, LOC124904642, ENSG00000262681, SKOR1, AL049780.2, GEMIN8, TEX264, DGAT2-DT, SNX22, GAS6,
LINC00635, SNHG4, HEIH, SMYD5, TACC1, CXXC1, SAP30L, NLGN4X, MIR378A, CDC42SE1, UGP2, DHDH, SHROOM2, HOXA6, MOGAT2, PREX2, TMEM45A, ENSG00000228201, RASSF5, CXXC4, EOLA1, VN1R53P, MYLK, CYLD, BCDIN3D-AS1,
HOMER3, PBX3, ENSG00000223768, MYOG, ADM, OR7E14P, IPO8, LRRC57, RPH3A, B3GALT9, RAD50, EIF2AK3-AS1, AC013799.1, GFRA2, ENSG00000261884, TMC1, UBAC2-AS1, NFAT5, PKN3, FEV, GJB3, OTUD6B, CDK8, CCNO, HSPA13,
UNK, SNORA70B, ZMIZ1, ENSG00000267595, RN7SKP175, NR2F2-AS1, SYNGAP1, TTC16, SLC30A4, EFHD1, UBE2D1, AGO2, SMARCC2, RPL32P30, KNCN, IDO2, RPS28, PCDH17, ACADVL, NTM-AS3, PCBP1, MLLT11, KDM3A, ENSG00000260350, AC010201.1,
MIR616, PIP5K1A, NSG2, AC000035.1, HMOX2, AL008721.2, ABHD14A, CCL28, DPAGT1, APBA3, HM13-IT1, ENSG00000248949, ENSG00000255780, EDARADD, IFT20, MOB3C, DDB2, SERPINA3, JPT2, GLUD1P2, AKR1C1, ENSG00000279875, ENSG00000279689, SGCE, RRM2,
GAREM1, ENSG00000232909, ENSG00000224486, CLSTN3, ENSG00000234814, PLCXD2, SNX13, ZNF708, ZNF575, CADM2, AC027801.3, AL592071.1, ENSG00000236514, ENSG00000274259, ENSG00000228175, TGFBI, RBM33, SLC9B2, COG3, ENSG00000269590, ENSG00000271482, ZNF771, RSPO2, LINC01399, RHPN2,
TMUB1, ENSG00000248587, DNTTIP1, ADSS2, CNPY2, LIF-AS2, ADAM28, RBM12B, ENSG00000230198, AC068831.6, LINC02458, BHLHE40-AS1, UGT1A6, MIR6833, RALYL, ENSG00000270177, AC022113.1, IDE, ENSG00000111780, MIR548O, SNHG8, ENSG00000272662, GGCX, FAM13B, BAG1,
RPF2, CENPW, RHOH, PYCARD, ZFP42, MTATP6P17, GGA1, GCSAML, LIF-AS1, ENSG00000244676, ENSG00000235829, LTBR, APOL6, MAP2, FBXO24, HAND2-AS1, CRIPT, ENSG00000244879, GMPS, BCAP29, MEIOC, NSA2, PNISR, H2AC25, POLD4,
ENSG00000283023, PAGR1, ENSG00000259753, RFX5, NCAPG, KCNH6, RNY1P11, AL157888.1, EIF2B3, TBL2, CMTM4, AC010425.1, LINC03015, ENSG00000237964, KEAP1, AC090791.1, TRAPPC2, AC087239.1, ENSG00000268266, EGLN2, ENSG00000268061, SIVA1, PHF3, DNAH7, NPL,
DDIT4, FOXL2, AP002812.3, POLN, LIN52, AP3B2, ENSG00000240652, MANSC1, RGCC, ENSG00000263293, MAPK1IP1L, FAM227B, ENSG00000228322, ENSG00000237951, CELF2, RN7SL398P, ARMH1, MRPL30, PSMD7, AC093904.4, UTP11, NCK1, ENSG00000249830, NEAT1, ANKRD40CL,
SDE2, ATP5MC1, ATIC, PPME1, PHACTR2, OSGIN2, ENSG00000264300, PABPC1, ACTR8, THOC3, CALCA, ZNF341-AS1, PLXNC1, F13B, AC009065.7, ENSG00000279430, ARHGEF15, ID2, ENTPD4, SMDT1, MRPL21, NEUROD1, AC012456.2, UBP1, PIWIL2,
MIR4716, LINC02587, ENSG00000256248, POLA1, LTB4R2, AP003419.2, COQ5, SPINK2, PKIG, ENSG00000230929, LOC101929609, CCDC77, CLPTM1, LOC102723670, ZBTB11, RNA5SP168, SLC35E2B, REL, ZBTB35, ATP6V1C1, CNN3, CBX7, VPS52, EPHA5, NUCB2,
AC002428.2, THAP10, TMEM106C, C1orf105, AC130456.1, H2BC12, KLF17P2, TLN2, RNU1-19P, ITGA4, RNF169, NRXN3, ZNF232-AS1, MAP3K7, ENSG00000277563, HVCN1, ENSG00000241556, PCBP2, ENSG00000228616, ZDHHC24, IDH1, ENSG00000283403, ENSG00000170919, SEPTIN4, TMOD2,
LMO7-AS1, ENSG00000274150, DENND1A, AC008060.4, INTS7, ZSWIM7, RCN3, ENSG00000229970, ERN1, AL136301.1, STUB1-DT, LINC01134, CKAP2, LINC02727, ENSG00000225446, ENSG00000279087, ADGRL4, HSD17B4, ZNF474, STAG3, RN7SKP192, SNUPN, IL12A-AS1, AC087292.1, COX6B1P6,
CCDC33-AS1, ENSG00000225505, EML1, ADGRG1, ENSG00000278822, LOC124900310, TAF13, MIR7155, FOXP2, ENSG00000279212, ENSG00000239670, FXR2, DNAJC30, AL031595.2, LINC01562, HCCS, MIR4531, DLK2, CHST14, FBXL7, PUS7, ENSG00000167774, NACA, TSPAN15, FAM117A,
ENSG00000213888, RIMS2, C14orf93, SNORD116-20, MUC1, BCRP8, CTPS1, FLI1, SLC28A2-AS1, HEXA, UMAD1, ADA2, WDR36, HIPK2, ENSG00000189372, AC254633.1, RNU4ATAC, JUND, CDK1, RAB1B, DCN, RN7SL346P, LRRC37A17P, ENSG00000230438, IL18,
COL17A1, AC026780.1, ZC4H2, ENSG00000257835, RNU6-674P, AL161937.1, FAM81A, CHD3, PEA15-AS1, ARRB1, VCPIP1, CRYZL2P, RNU6-106P, NUFIP1, FBXO43, LINC02728, ARL13B, MEIS1-AS2, KCTD21, TEKTL1, GDPD1, DLGAP4-AS1, LINC02288, NEMP2-DT, TRBV30,
MYNN, PRR16, PSMB4, TRAPPC3, HM13-AS1, IDNK, MINPP1, LDHB, ENSG00000236751, RNU7-186P, AC010201.2, CHIC2, ZNF674, ENSG00000253133, GABRP, ADAMTS19, LOC105372424, NDST2, ENSG00000267334, ARGLU1, ZDHHC11, ENSG00000232508, P3H3, FUNDC2, CD3E,
HSPA4L, CASKIN2, UBXN10-AS1, ENSG00000257674, JMJD7, COASY, ZNF709, ENSG00000281039, C22orf23, RBM28, SVEP1, KANSL2, CHILL1, NBPF11, SNRNP70, ARHGAP40, RBM26-AS1, C22orf46P, SLC9D1, VPS33B-DT, PPP1R13B, CPM, COL9A1, GALNT15, SNCG,
SPC24, MRPS28, LOC100287840, INTS11, RPL10A, AC114401.1, ENSG00000268400, TRA2B, ENSG00000271853, BTG2-DT, AC110285.5, ENSG00000227962, AL157414.1, ACAD10, OSCAR, ENSG00000253720, ASTILCS, TNIP1, EXOSC5, TPM1, RPS6KA3, RBM15B, AHCY, SRPK1, FNDC3A,
HS3ST1, ACTR10, RNF40, FAR1, ZNF697, BDKRB2, ENSG00000258881, FAM131B, WNK3, LINC01499, PNPLA1, RTKN, ENSG00000280232, SEC22C, CHMP5, STMN3, ENSG00000233073, LINC01585, APLP1, WT1-AS, AURKB, SYAP1, ENSG00000203497, INPP5K, ENSG00000276141
